# regulation of telomerase RNA localization to Cajal body

Organism: Macaca mulatta
Source: Gene Ontology annotations
Aspect: biological process
Evidence codes: IEA electronic annotation

Any process that modulates the frequency, rate or extent of telomerase RNA localization to Cajal body.

Genes annotated directly: involved in, IEA (4):
DKC1, PARN, EXOSC10, DCP2

Further genes annotated to more specific terms (3):
CCT2, CCT4, TCP1

Identifier: GO:1904872
Parent terms: is a regulation of localization
Regulates: regulates telomerase RNA localization to Cajal body
Child terms with annotated genes: positive regulation of telomerase RNA localization to Cajal body (4)
